# Tayoun-Maawali syndrome

Organism: Mus musculus
Source: Alliance of Genome Resources disease annotations
Evidence codes: IEA electronic annotation

A syndrome characterized by growth restriction, neurodevelopmental delay, and craniofacial abnormalities that has material basis in homozygous mutation in the FBXO22 gene on chromosome 15q24.

Associated genes (1):
- Fbxo22 (F-box protein 22): implicated via orthology, IEA based on FBXO22 (Hsa)

Identifier: DOID:0070826
Synonyms: TYMAS
Parent terms: is a autosomal recessive disease; is a syndrome; is a Neurodevelopmental Disorders; is a Growth Disorders; is a Craniofacial Abnormalities
